photoreceptor inner segment
Rattus norvegicus, Gene Ontology annotations

The inner segment of a vertebrate photoreceptor containing mitochondria, ribosomes and membranes where opsin molecules are assembled and passed to be part of the outer segment discs.

Identifier: GO:0001917
Parent terms: is a cellular anatomical structure
Child terms with annotated genes: photoreceptor inner segment membrane (2)
Aspect: cellular component
Evidence codes: EXP inferred from experiment; IBA biological aspect of ancestor; IDA direct assay; IEA electronic annotation; ISO sequence orthology; ISS sequence or structural similarity

Genes annotated directly (24):
- Cdc50a (cell division cycle 50 P4-ATPase accessory subunit A): located in, ISS; IEA
- Crb1 (crumbs cell polarity complex component 1): located in, IDA PMID:25878282; IEA; ISO
- Epb41l5 (erythrocyte membrane protein band 4.1 like 5): located in, EXP PMID:17920587; IEA
- Gnat1 (G protein subunit alpha transducin 1): located in, IDA PMID:11931744; IEA; ISO
- Gnat2 (G protein subunit alpha transducin 2): is active in, IBA | located in, IDA PMID:17591908; IEA; ISO
- Gnb1 (G protein subunit beta 1): located in, IDA PMID:11931744
- Gngt1 (G protein subunit gamma transducin 1): located in, IDA PMID:11931744
- Guca1a (guanylate cyclase activator 1A): is active in, IBA | located in, IDA PMID:9620085; IEA; ISO
- Guca1b (guanylate cyclase activator 1B): is active in, IBA | located in, IDA PMID:9620085; IEA; ISO
- Hspa8 (heat shock protein family A (Hsp70) member 8): located in, IDA PMID:10549657
- Inha (inhibin subunit alpha): located in, IDA PMID:7596220
- Nos1 (nitric oxide synthase 1): located in, IDA PMID:17027776
- Pdc (phosducin): located in, IEA
- Pde6d (phosphodiesterase 6D): located in, IEA
- Phlpp2 (PH domain and leucine rich repeat protein phosphatase 2): located in, IDA PMID:20089132
- Pip4k2a (phosphatidylinositol-5-phosphate 4-kinase type 2 alpha): located in, ISS; IEA
- Rapgef4 (Rap guanine nucleotide exchange factor 4): located in, IDA PMID:19883736
- Reep6 (receptor accessory protein 6): located in, ISS; ISO
- Sag (S-antigen visual arrestin): is active in, IBA | located in, IDA PMID:10396627; IEA; ISO
- Shank2 (SH3 and multiple ankyrin repeat domains 2): located in, ISS; ISO
- Stx3 (syntaxin 3): located in, ISS; ISO
- Ush1c (USH1 protein network component harmonin): is active in, IBA | located in, IDA PMID:14578428; ISO
- Ush2a (usherin): located in, IDA PMID:16434480; ISS; IEA; ISO
- Whrn (whirlin): located in, IDA PMID:16434480; IEA; ISO

Genes annotated directly: is active in, IBA | located in, IEA; ISO (4):
Pcare, Myo3a, Myo3b, Ush1g

Genes annotated directly: located in, ISO (21):
- Tulp1 (TUB like protein 1)
- Dynlt1 (dynein light chain Tctex-type 1)
- Fam161a (FAM161 centrosomal protein A)
- Rdh11 (retinol dehydrogenase 11)
- Rcvrn (recoverin)
- Rho (rhodopsin)
- Kiaa0586 (KIAA0586 homolog)
- Atp1b2 (ATPase Na+/K+ transporting subunit beta 2)
- Dnm3 (dynamin 3)
- Ccdc66 (coiled-coil domain containing 66)
- Cdh23 (cadherin-related 23)
- Rgs9 (regulator of G-protein signaling 9)
- Myo7a (myosin VIIA)
- Zbed4 (zinc finger, BED-type containing 4)
- Arl16 (ARF like GTPase 16)
- Dnm2 (dynamin 2)
- Dnm1 (dynamin 1)
- Kif17 (kinesin family member 17)
- Pkm (pyruvate kinase M1/2)
- Atp1a3 (ATPase Na+/K+ transporting subunit alpha 3)
- Gnb5 (G protein subunit beta 5)

Genes annotated directly: located in, IEA; ISO (15):
- Adgrv1 (adhesion G protein-coupled receptor V1)
- Rs1 (retinoschisin 1)
- Cerkl (CERK like autophagy regulator)
- Crocc (ciliary rootlet coiled-coil, rootletin)
- Bbs4 (Bardet-Biedl syndrome 4)
- Guk1 (guanylate kinase 1)
- Eno2 (enolase 2)
- Aipl1 (AIP like 1 HSP90 co-chaperone)
- Hkdc1 (hexokinase domain containing 1)
- Rp1 (RP1, axonemal microtubule associated)
- Cep250 (centrosomal protein 250)
- Rd3 (RD3 regulator of GUCY2D)
- Kifap3 (kinesin-associated protein 3)
- Usp45 (ubiquitin specific peptidase 45)
- Rdh12 (retinol dehydrogenase 12)

Genes annotated directly: located in, ISS; IEA; ISO (14):
- Opn1sw (opsin 1, short wave sensitive)
- Asrgl1 (asparaginase and isoaspartyl peptidase 1)
- Impg1 (interphotoreceptor matrix proteoglycan 1)
- Cfap418 (cilia and flagella associated protein 418)
- Idh3g (isocitrate dehydrogenase (NAD(+)) 3 non-catalytic subunit gamma)
- Mak (male germ cell-associated kinase)
- Cib2 (calcium and integrin binding family member 2)
- Slc2a1 (solute carrier family 2 member 1)
- Arr3 (arrestin 3)
- Dram2 (DNA damage regulated autophagy modulator 2)
- Bsg (basigin)
- Prph2 (peripherin 2)
- Snap25 (synaptosome associated protein 25)
- Magi2 (membrane associated guanylate kinase, WW and PDZ domain containing 2)

Shown not to apply (1):
- Myo7a : located in, ISO

Further genes annotated to more specific terms (1):
- Ank2 (ankyrin 2)
